Organism: Homo sapiens
Source: miEAA, NPInter precursor

microRNAs (2):
hsa-mir-137, hsa-mir-6838

microRNA set: ASH1L
